GO term: tRNA import into mitochondrion
Species: Canis lupus familiaris
Database: Gene Ontology annotations
Description: The process in which a tRNA is transported from the cytosol into the mitochondrial matrix.
Identifier: GO:0016031
Synonyms: cytoplasmic tRNA import into mitochondria; cytoplasmic tRNA transport into mitochondrion; cytoplasmic tRNA, mitochondrial import
Parent terms: is a RNA import into mitochondrion; is a tRNA transport
Aspect: biological process
Evidence codes: IBA biological aspect of ancestor; IEA electronic annotation

Genes annotated directly (2):
- TOMM20 (translocase of outer mitochondrial membrane 20): involved in, IBA; IEA
- TOMM20L (translocase of outer mitochondrial membrane 20 like): involved in, IBA; IEA
